CREBZF (CREB/ATF bZIP transcription factor)
Homo sapiens, ChEA3 tissue library, liver

Content: genes co-expressed with the factor in samples of this tissue

Co-expressed genes (300):
PPP4R3A, TTC14, ZRANB2, SRSF11, FNBP4, SRSF5, ARGLU1, FAM76B, MALT1, CCNT2, SUGP2, CLK1, RSRP1, PAXBP1, CCDC14, ZDHHC17, AHSA2P, SF3B1, TIA1, OGA, HP1BP3, HNRNPDL, ZNF224, CLK4, PRPF39,
STX16, REV1, ZNF182, RBL2, HNRNPA2B1, RP11-488L18.4, ZNF10, ZCCHC8, DMTF1, BTAF1, GOLGA8B, CCDC39, FAM156A, TNKS2, ZNF548, NR2C2, U2SURP, CELF1, PNISR, DDX5, MSANTD2, ZNF266, SMAD4, WASH5P, RBM39,
SP3, TMX3, PRDM10, ZNF655, NR2C1, FOXJ3, ZC3H7A, FAM111A, HNRNPD, PUM2, ZNF700, JMJD7-PLA2G4B, SPIN3, FBXO11, PKN2, TRIM52, CEP120, LIG4, NUP160, HERC2P9, AC069282.6, MARCHF7, SMCHD1, SEC31B, GEN1,
PCMTD2, STAT5B, DCAF5, SMC5, STAG3L5P, OGT, NSUN5P1, HERC2P2, PHF10, EWSR1, ZBTB11, CASD1, MSL2, WDR33, RBM26, THOC1, SUPT7L, TUT4, MYSM1, USP47, RIMKLB, PTAR1, YTHDC1, HNRNPH3, ZNF84,
DCUN1D4, DDX17, CEP95, RNF146, SENP6, XPO1, PAN2, JADE3, WDR27, BIRC2, SUN1, GOLGA8N, EED, DNA2, SIRT1, WDR11, PPM1B, PPP4R3B, N4BP2L2, FCHO2, LEMD3, ICE1, CMTR2, INPP4A, ZNF326,
NPHP3, YTHDC2, PRPF38B, NFATC2IP, USP12, RBM6, KHDC4, MEF2A, PNN, AKAP17A, ATL2, CEP57, NAA16, TRPM7, ATG2B, SRSF10, GLCCI1, RASA2, RAP2C, CYTH1, CCNL2, GPBP1L1, ZKSCAN8, FAM193B, PCF11,
SACM1L, MON2, ANAPC4, ZNF248, SCAF11, TOPBP1, PRP4K, LMBR1L, DYNC1LI2, DDX3X, TRMT13, POLI, SLC25A36, NEMP1, ADCY7, LUC7L3, ZNF721, NSUN2, C2CD5, PPEF1, ORC2, PICALM, ASXL1, ZNF75D, MED14,
TCERG1, LSM14A, HNRNPK, PDE7A, GRIPAP1, USPL1, ZC3H11A, OFD1, RICTOR, DIDO1, DEPDC7, TEAD1, RBM27, ZFC3H1, SRRM2, MRE11, KLHL15, ZNF160, NAA25, STT3B, ZNF12, SYNJ1, ZXDC, ZNF514, GOLGA6L4,
ATAD1, RP11-228M15.1, MARCHF6, ESYT2, KRIT1, FAM199X, LNPEP, RBAK, STAT2, OCRL, CPSF6, SRSF1, MFSD8, SNX1, TSPOAP1, RGPD6, ZBTB44, CDK13, RBM25, PHF8, NKTR, STAT4, CRAMP1, ZNF558, USP25,
ZNF276, SIKE1, RBM5, CLINT1, PPP1R15B, SCML1, DHX15, BRD8, ABCD3, GPATCH8, SPATA13, ZBTB40, MAP3K2, HECTD2, LGR4, MBD4, CENATAC, CPSF7, HERC2P3, LARP4, ATG14, DDX42, AGO4, CEPT1, EIF1AX,
ZNF274, GCLC, RP11-835E18.4, POLG, TEX56P, RELCH, PTPN4, JAK1, TNKS, IQGAP1, GOLGA8A, ZNF510, MIS12, CAPN7, IQCB1, SLC25A27, S100PBP, RP11-192M23.1, FUBP3, CLDND1, NCBP3, CHD1, WAC, PRPS1P2, UBAP1L,
KMT5B, SYNRG, PAPOLA, WASHC4, ZNF24, SPAG9, ADPGK, RP11-288H12.3, PJA2, MFN1, GPBP1, LRRC40, TOP2B, RYK, DNHD1, ERCC3, PDCD4, AP1G1, ZMYM1, PPP6R3, ZNF195, RP11-311P8.2, SRSF4, ZNF207, TENT2
